Gene set: GOBP_FATTY_ACID_BIOSYNTHETIC_PROCESS
Species: Homo sapiens
Database: MSigDB 2026.2.Hs, GO biological process
Description: fatty acid biosynthetic process
Exact source: GO:0006633

Members (165):
TMEM135, ACSM2A, FADS2, LPGAT1, KLHL25, PTGS1, PTGS2, AKR1C3, ACSBG2, ACSM3, KIF12, ACSM6, PTGES3, LIPG, APOC1, ELOVL4, TBXAS1, ELOVL2, FASN, APOC3, NR1H2, CYP2C8, APOA5, GPX4, MIR204,
MIR96, LIAS, CYP2C9, LIPT2, MIR766, ERLIN1, NDUFAB1, HSD17B12, MCAT, FADS3, GSTM4, DECR2, SLC45A3, SCP2, PTGDS, HPGDS, HACD4, EDN1, MIR342, ACSBG1, MIR182, TECRL, PNLIPRP3, GPIHBP1, MIR548P,
MLYCD, ABHD2, TECR, CYP2E1, ABCD2, ACACA, PNLIPRP2, EDN2, NR1H3, APOC2, COP1, ASAH2, ABCD1, HACD1, HACD2, PLA2G4A, ELOVL6, ACSM2B, KAT2B, GIP, ABCD3, CYP7A1, GSTP1, CTHRC1, ACADVL,
MIR185, HACD3, FABP5, BRCA1, CBR4, NME1, ELOVL7, PLAA, CD74, HSD17B8, XBP1, PNLIP, CYP3A4, PIBF1, AVP, ANGPTL4, LTC4S, ACOT4, CYP2D6, ABHD3, CEACAM1, PDK4, ELOVL5, ACSM1, ALOX5,
EIF6, SCD5, ACSF3, SIRT2, CYP1A1, MID1IP1, ACOT8, DAGLB, SCD, GSTM1, MIR33A, MIR30C1, WDTC1, OXSM, ACADL, ALOX12, ALOXE3, ALOX15, MLXIPL, APOA4, ABHD1, MIR132, PLA2G3, ACOT7, UBR4,
PRXL2B, PTGES, LIPC, ERLIN2, PNPLA8, TRIB3, PECR, SIRT1, FADS2B, SIGMAR1, ELOVL3, EHHADH, ACLY, ACSS2, PLA2G10, HTD2, HSD17B4, CBR1, LPL, PNLIPRP1, FADS1, ACSM4, AVPR1A, OLAH, ALOX12B,
CYP1A2, ALOX15B, PTGES2, MIF, ACSL4, ELOVL1, ACACB, GSTM2, DCAF5, ACSS1, PLA2G1B, IL1B, PTGIS, DEGS1, ACSM5
